Lung_Dauer05_50genes_Repressed
Homo sapiens, GeneSigDB

Table 2. Highest repressed genes (50) The top 50 genes ranked by fold change identified by SAM as being downregulated by Stat3C

Tissue: Lung
Study organism: Human
Platform: affy_U133A
Source paper: PMID 15735721, Table21

Genes (48):
AQP3, ATP5MJ, BCL2L13, DDX60, DNAJB4, GRB14, HERC5, HERC6, HEXIM1, HPGD, HSPA1A, HSPA1B, HSPA6, ID3, IFI27, IFI35, IFI44, IFIH1, IFIT1, IFIT3, IFITM1, IRF7, ISG15, LAMP3, LAP3,
MX1, OAS1, OAS2, OAS3, OASL, PARP12, PDK4, PGRMC2, PRP4K, RIGI, SAMD9, SP110, ST8SIA4, STAT1, TDRD7, TLR3, TMEM97, TNFSF10, TRANK1, TRIM14, TRIM22, TRIM5, USP18
